# transcription by RNA polymerase III

Organism: Candidozyma auris
Source: Gene Ontology annotations
Aspect: biological process
Evidence codes: IEA electronic annotation

The synthesis of RNA from a DNA template by RNA polymerase III, originating at an RNAP III promoter.

Genes annotated directly: acts upstream of or within, IEA (8):
- B9J08_000215
- B9J08_000750
- B9J08_002210
- B9J08_004081
- B9J08_004169
- B9J08_004800
- B9J08_005010
- CJI97_001572

Further genes annotated to more specific terms (5):
- B9J08_000762
- B9J08_000916
- B9J08_004806
- B9J08_005110
- B9J08_005119

Identifier: GO:0006383
Synonyms: transcription from Pol III promoter; transcription from RNA polymerase III promoter
Parent terms: is a DNA-templated transcription
Child terms with annotated genes: transcription initiation at RNA polymerase III promoter (4); termination of RNA polymerase III transcription (1)
